Organism: Drosophila melanogaster
Source: Alliance of Genome Resources disease annotations
Evidence codes: IEA electronic annotation

Associated genes (5):
- hoe2 (hoepel2): implicated via orthology, IEA based on OCA2 (Hsa)
- CG11262 (uncharacterized protein): implicated via orthology, IEA based on OCA2 (Hsa)
- hoe1 (hoepel1): implicated via orthology, IEA based on OCA2 (Hsa)
- CG31693 (uncharacterized protein): implicated via orthology, IEA based on OCA2 (Hsa)
- CG13801 (uncharacterized protein): implicated via orthology, IEA based on OCA2 (Hsa)

Disease: oculocutaneous albinism type II
An oculocutaneous albinism that has material basis in an autosomal recessive mutation of the OCA2 gene on chromosome 15q12-q13.
Identifier: DOID:0070096
Synonyms: albinism 2; albinism II; Albinoidism; OCA2; OCA2-RELATED CONDITION; oculocutaneous albinism type 2
Parent terms: is a Nonsyndromic Oculocutaneous Albinism
